Organism: Macaca mulatta
Source: Gene Ontology annotations
Aspect: biological process
Evidence codes: IEA electronic annotation

Genes annotated directly: involved in, IEA (4):
LRPPRC SLIRP MTPAP PNPT1

GO term: mitochondrial mRNA polyadenylation
The enzymatic addition of a sequence of 40-60 adenylyl residues at the 3' end of a eukaryotic mitochondrial mRNA primary transcript. Mitochondria contain both stabilizing and destabilizing poly(A) tails.
Identifier: GO:0097222
Parent terms: is a mitochondrial RNA processing
